neuron development involved in amphid sensory organ development
Caenorhabditis elegans, Gene Ontology annotations

The process whose specific outcome is the progression of a neuron over time, that contributes to the development of the amphid sensory organ.

Identifier: GO:0003388
Parent terms: is a neuron development; part of neuron differentiation involved in amphid sensory organ development
Child terms with annotated genes: amphid sensory organ dendrite retrograde extension (3)
Aspect: biological process
Evidence codes: IMP mutant phenotype

Genes annotated directly (2):
- cog-1 (Homeobox domain-containing protein): involved in, IMP PMID:16099833
- die-1 (C2H2-type domain-containing protein): involved in, IMP PMID:16099833

Further genes annotated to more specific terms (3):
- dex-1 (Dendrite extension defective protein 1)
- dyf-7 (Protein dyf-7)
- grdn-1 (Girdin homolog)
